Gene set: COLO-684
Species: Homo sapiens
Database: Harmonizome dataset COSMIC Cell Line Gene Mutation Profiles
Set type: cell line
Association: gene-cell line associations by mutation of gene in cell line
Measurement: gene mutation by data aggregation

Genes (1077):
A2M, ABCA13, ABCA2, ABCA6, ABCA7, ABCA9, ABCC9, ABCF1, ABHD2, ABHD4, ACE, ACOX3, ACSF2, ACSM2A, ACTA1, ACTL6B, ACTN2, ADAM2, ADAM30, ADAMTS16, ADCY7, ADCYAP1R1, ADGRA2, ADGRG2, ADGRG7,
ADGRV1, AFDN, AGO1, AGPAT2, AGTR1, ALB, ALCAM, ALG12, ALG6, ALKBH2, ALOX15B, ALPI, ANGPT1, ANK1, ANKRD11, ANKRD28, ANKRD50, ANKS6, ANO4, ANO6, ANXA9, AP2B1, AP3B1, AP3B2, APBB2,
APMAP, APOBEC3A, APOL6, APPBP2, AR, ARAP1, ARHGAP17, ARHGAP19, ARHGEF12, ARID4B, ARNT, ARPC1A, ARSD, ART4, ASB15, ASB2, ASB3, ASH2L, ASPG, ASPN, ATG2A, ATN1, ATP13A1, ATP1A4, ATP6V0A1,
ATP6V0A4, ATP6V1C2, ATP8B1, ATRNL1, AURKA, AUTS2, AWAT2, B3GNT5, BACE2, BAG5, BAX, BAZ1A, BCKDHB, BCL11A, BCL2L13, BCL9, BCL9L, BCLAF1, BICRA, BIVM, BLM, BMP1, BMP4, BMPER, BMS1,
BNIP1, BROX, BSN, C2CD3, CA1, CA12, CA3, CABIN1, CABLES1, CACNA2D2, CACNB2, CAD, CALHM2, CALML5, CAND1, CANT1, CAPN5, CAPN6, CAPN9, CAPS2, CAPZA1, CARD11, CARM1, CARS1, CASS4,
CASZ1, CCAR1, CCDC149, CCDC73, CCNL1, CCPG1, CCS, CCSER1, CD101, CD14, CD1C, CD2AP, CD47, CDC40, CDC42BPB, CDH10, CDH24, CDH6, CDH8, CDK5RAP1, CDX4, CECR2, CELSR1, CENPF, CEPT1,
CERCAM, CERS6, CFAP45, CGN, CHD7, CHD9, CHGB, CHL1, CHPF, CHRNA9, CHRNG, CHST8, CIDEB, CLIP4, CLK3, CMAHP, CMKLR1, CNDP1, CNIH2, CNNM2, CNNM4, CNOT3, CNTLN, CNTNAP3, COG1,
COL11A1, COL1A1, COL20A1, COL22A1, COL27A1, COL6A1, COL7A1, COL9A1, COPE, COPS4, COPZ2, COQ10B, COX7A2L, CPD, CPEB4, CPLANE2, CPS1, CPSF1, CREBBP, CRIM1, CRIPTO, CRISPLD2, CRTC2, CRYBG1, CSMD1,
CSMD3, CSN3, CSNK1G1, CTCFL, CTNNA3, CTNND1, CTSK, CTU1, CYB5R2, CYFIP2, CYLD, CYP26B1, CYP2C8, CYP3A43, CYTH4, CYTIP, DACT2, DARS2, DAW1, DBNDD2, DCST2, DDC, DDX1, DDX12P, DDX18,
DDX42, DENND11, DENND2A, DGKZ, DHPS, DHRS11, DHX34, DHX36, DHX9, DIO3, DIS3L2, DLC1, DLEC1, DLG5, DLGAP1, DLGAP5, DLST, DMGDH, DNAH1, DNAH10, DNAH17, DNAH2, DNAH3, DNAH5, DNAH6,
DNAH9, DNAJC13, DNAJC18, DNAJC28, DNASE1L1, DOCK10, DOCK4, DOCK6, DOCK7, DPEP1, DPF1, DPY19L4, DPYD, DRC7, DSEL, DST, DTL, DYRK1A, ECT2L, EDAR, EDEM2, EFCAB5, EFNB1, EFR3B, EHBP1,
EHD2, EHMT1, EIF3K, EIF4A1, EIF4ENIF1, EIF5B, ELF3, ELL, ELOA3DP, EML6, ENSA, ENTPD2, ENTPD4, EOGT, EP300, EP400, EPB41L3, EPB41L4A, EPHA5, EPHX3, ERBB3, ERVW-1, ETFB, EXOC8, EXOSC9,
F5, FAM114A2, FAM161B, FAM171A1, FAM171B, FAM184A, FANCE, FANCG, FARP2, FARSB, FASN, FASTK, FAT1, FAT2, FAT3, FBN1, FBRS, FBXL13, FBXL17, FBXO17, FBXO43, FBXO6, FBXW9, FCGR2A, FCHO1,
FCRL4, FCRLB, FCSK, FEM1A, FER1L6, FERD3L, FGG, FHDC1, FKBP15, FKBP5, FLJ34521, FMN2, FMNL3, FMR1, FN1, FOXD4L1, FOXN1, FREM1, FRMD6, FRMPD1, FRMPD3, FRMPD4, FSCN3, FTMT, FUT7,
FXYD4, FZD10, FZD4, FZD7, GALNT14, GARIN4, GARNL3, GARS1, GART, GATAD2B, GBP2, GC, GDF10, GFAP, GFOD1, GFRA3, GGCX, GIPC1, GJA10, GJC2, GLB1, GMIP, GNA15, GOLGA6C, GPAA1,
GPR137C, GPR155, GPR173, GPR50, GPR75, GPRC5B, GREB1, GREB1L, GRHL1, GRID1, GRIP1, GRM8, GSK3A, GSTCD, GTF2H4, GTPBP1, GUCY1B1, GZMA, H2BC18, H3C1, HAGHL, HCAR1, HDAC6, HDHD3, HEATR1,
HEG1, HERC1, HEYL, HINFP, HIVEP3, HK1, HLX, HMBS, HMMR, HNRNPLL, HOMER2, HOOK3, HP1BP3, HSD3B7, HSPA6, HTR2C, HTR3A, HUWE1, IARS1, IBA57, ICE2, IDH3G, IFIH1, IFT140, IL1RAPL1,
IL22RA2, IL27RA, IL5RA, INO80D, INPP5F, INSL5, INTS1, INTS6L, IPO7, IQCN, IQSEC1, IQSEC2, IRAG2, IRAK2, ITGA11, ITGA9, ITGB1, ITGB4, ITPR2, ITSN1, JAK2, JAK3, JARID2, JPH1, KANSL1,
KATNB1, KCNA1, KCNAB3, KCNB2, KCNH2, KCNN1, KCNT2, KCTD8, KDM5B, KHDC4, KIAA0825, KIF22, KIF23, KIF2B, KIFC1, KIR2DL3, KIR3DL3, KIRREL1, KLHL18, KLHL6, KMT2D, KMT2E, KNG1, KPNA1, KPNB1,
KRT13, KRT20, KRT3, KRTAP10-7, KRTAP6-2, KSR1, KTN1, LAMA4, LANCL2, LARP7, LDHA, LEFTY2, LHCGR, LHPP, LHX4, LHX9, LIMA1, LINGO2, LMTK1, LMTK2, LPIN3, LRIG1, LRP2, LRP5, LRP6,
LRRC2, LRRC25, LRRC27, LRRC4C, LRRK1, LSM1, LTF, LY75, MACF1, MAGEA8, MAGEC1, MAGI3, MAML1, MAMSTR, MAN1A2, MAN2C1, MAP1A, MAP2, MAP3K12, MAP3K5, MAPK15, MARCO, MARVELD2, MASP1, MATK,
MB, MBD3L2, MBD5, MBTD1, MCM3AP, MCM5, MCM6, MDC1, MDGA1, MECR, MED12L, MED13L, MED16, MED25, MEGF6, MEIS1, MEN1, MFAP4, MGA, MGAT4A, MIB1, MIB2, MLH3, MOCOS, MPRIP,
MRGPRG, MRPS15, MRTFA, MSH3, MTA3, MTERF2, MTF2, MTMR4, MTO1, MTOR, MTX2, MUC12, MUC16, MUC17, MUC19, MUC2, MUC4, MUM1, MYADML2, MYBL1, MYCBPAP, MYH14, MYLK, MYO5B, MYO5C,
MYO7B, MYO9B, MYT1L, N4BP2, NALCN, NAPSB, NAV1, NAV3, NCAPG2, NCK1, NCK2, NCKAP5, NDOR1, NDRG1, NDRG4, NDST2, NDST3, NDST4, NDUFA12, NDUFA13, NDUFV1, NEK10, NELFCD, NELFE, NFYA,
NHLH1, NICN1, NIN, NISCH, NKX6-1, NLGN1, NLRC5, NLRP12, NLRP4, NLRP7, NME7, NOAZFP, NOB1, NOC2L, NOD2, NOP16, NOS3, NPAT, NPEPPS, NPHP1, NPHS1, NPIPB15, NR2C2, NR3C2, NUAK2,
NUCLEOLIN, NUP107, NUP155, NUP188, NUP214, NXPE3, ODAD1, OGT, OPRK1, OR10H5, OR10K2, OR10R2, OR13C2, OR13H1, OR2AG2, OR2F2, OR2L2, OR2L3, OR2T12, OR2W1, OR4C15, OR51B4, OR51I2, OR52D1, OR52M1,
OR6Y1, OR7D2, ORC4, OSBPL3, OSBPL7, OTOF, OTOG, OTUD1, OTUD4, OXSM, P3H1, P4HA3, PACS2, PAPSS2, PARD6B, PASK, PAX1, PC, PCDH10, PCDH15, PCDH19, PCDH9, PCDHA11, PCDHGA3, PCDHGA8,
PCDHGC4, PCF11, PCNX1, PCNX2, PCSK5, PCSK6, PCYT2, PDCD1LG2, PDE4A, PDE4DIP, PDE6C, PDLIM2, PDLIM3, PDP1, PDS5B, PELI3, PELO, PEX13, PFKFB2, PFKM, PGAP6, PHC3, PHF1, PHF20L1, PHF3,
PHKA2, PHKB, PHKG1, PHYHIPL, PIGF, PIK3R1, PITPNM2, PKD1L1, PKD1L2, PLAGL2, PLD5, PLEC, PLEKHA6, PLIN2, PLXNA2, PLXNA3, PLXNA4, PM20D1, PNLIPRP3, POGK, POGZ, POLDIP3, POLE, POM121, POTEG,
POTEJ, POU2F2, POU3F3, POU4F2, PPARD, PPFIA4, PPP1R12A, PPP1R12B, PPP2R1A, PPP2R5E, PPP4R1L, PRDM10, PRDM13, PRG4, PRKAA2, PRKCG, PRKCSH, PRPF3, PRSS38, PSD3, PSG2, PSG5, PSG9, PSMA1, PTEN,
PTGER2, PTPN23, PTPRG, PTPRH, PYGO1, PYHIN1, QTMAN, RAB40AL, RABGGTA, RAD18, RAI14, RALGDS, RANBP2, RANBP9, RAP1GAP, RASAL3, RB1, RBBP7, RBL1, RBM15B, RBM17, RBM20, RBM22, RBM3, RC3H1,
RDM1, RECK, RECQL4, RFC2, RFWD3, RFX2, RGS7, RGS9, RHAG, RHBG, RHOA, RHPN2, RIMBP2, RIMS1, RIMS3, RIPK2, RIT2, RLN1, RMDN1, RNASEH2B, RNF34, ROBO2, ROS1, RPF2, RPL22,
RPL23A, RPP38, RPRD1A, RPS2, RPS4X, RRBP1, RRM1, RTTN, RUBCNL, RUFY4, RUNX2, RUSC1, RUSC2, RXFP4, S100A3, S100A7A, SAGE1, SAMD9L, SARM1, SARS1, SARS2, SART3, SBF1, SCGB1D1, SCO2,
SEC14L1, SEC16A, SECISBP2L, SEMA3E, SEMA3G, SEMA5A, SEPTIN12, SERPINA9, SERPINB7, SERPINB8, SERPINE2, SET, SETD1A, SETD5, SETDB1, SF3B3, SGCZ, SGK3, SGO2, SGPP2, SH2D3A, SH3RF1, SHANK1, SHMT2, SIGLEC10,
SIK3, SIPA1L2, SIRT7, SIX2, SLC10A7, SLC11A1, SLC12A1, SLC12A4, SLC12A5, SLC14A1, SLC16A11, SLC16A13, SLC17A1, SLC17A5, SLC22A4, SLC24A1, SLC26A2, SLC26A5, SLC2A11, SLC30A4, SLC39A13, SLC67A1, SLC6A6, SLC7A13, SLCO1C1,
SLITRK1, SMAP2, SMARCA2, SMARCA4, SMC1A, SMC3, SMC4, SMC5, SMG7, SMPD4, SMS, SMYD3, SNIP1, SNX13, SNX19, SOAT1, SOBP, SOCS3, SORL1, SOX13, SPANXC, SPATA21, SPEF1, SPINK13, SPRR3,
SPTB, SREBF1, SRRM2, SRRM4, SRSF4, SS18L1, SSBP4, SSTR1, SSTR5, SSX2IP, STAG3, STAT5A, STAT6, STATH, STK25, STN1, STRADA, SUGP1, SUOX, SYNE2, TAF15, TANC1, TAP2, TBC1D8B, TBCCD1,
TCF3, TCOF1, TDRD1, TECPR1, TELO2, TENM1, TENM2, TENM4, TEX15, TEX38, TFAP2A, TFF2, TG, TGFB2, TGFB3, TH, THOC2, THSD4, TIPARP, TKT, TLR9, TMBIM6, TMEM174, TMEM232, TMEM37,
TMEM53, TMEM78, TMEM87A, TMEM98, TNFRSF10A, TNKS, TNMD, TOP2A, TP53BP1, TP53BP2, TPO, TPP2, TRAPPC3L, TRIM2, TRIM37, TRIM45, TRIM66, TRIM67, TRIM71, TRIM72, TRIO, TRPS1, TRRAP, TSPYL1, TSSK6,
TTF2, TTLL2, TTN, TUBA3D, TXNDC17, TXNDC2, TYK2, TYW1, UBA1, UBA3, UBA5, UBA7, UBAP2, UBE3C, UBFD1, UBR3, UBXN2B, UGT2B11, UNC13B, UNC13D, UQCRFS1, USH2A, USP9X, UTP14C, UTRN,
VAMP4, VARS1, VASH2, VEZF1, VPS13A, VPS13B, VSIG1, VSIG10L, VWA8, VWDE, VWF, WDR11, WDR62, WDR76, WDR88, WNK4, WNT3A, XPO4, XPOT, YJEFN3, ZBTB3, ZC2HC1B, ZC3H8, ZC4H2, ZCCHC12,
ZDBF2, ZDHHC15, ZFHX3, ZFYVE26, ZHX1, ZHX2, ZKSCAN3, ZMYND10, ZMYND11, ZNF107, ZNF2, ZNF208, ZNF229, ZNF250, ZNF300, ZNF317, ZNF319, ZNF326, ZNF350, ZNF366, ZNF43, ZNF441, ZNF443, ZNF462, ZNF516,
ZNF526, ZNF532, ZNF608, ZNF618, ZNF621, ZNF623, ZNF624, ZNF626, ZNF669, ZNF679, ZNF687, ZNF692, ZNF699, ZNF737, ZNF77, ZNF793, ZNF805, ZNF808, ZNF827, ZNF831, ZNF839, ZNF875, ZNF93, ZNF99, ZSCAN23,
ZSWIM8, ZYG11B
